regulation of insulin receptor signaling pathway (GO:0046626)
Caenorhabditis elegans, WormEnrichr library GO Biological Process AutoRIF Predicted zscore

Set type: genes predicted for the term from their co-expression with genes already linked to it

Genes (200):
kin-29 aat-5 nlp-1 C03H5.6 tmc-1 unc-41 unc-7 K09E9.4 klp-4 sue-1 pitp-1 qui-1 dmsr-8 T12A7.2 plc-1 amt-3 madd-4 mef-2 unc-77 lim-9 F10E7.9 arrd-6 frm-3 unc-18 Y54G2A.26
pde-3 ptl-1 lgc-39 dgk-3 tpa-1 arcp-1 W05H12.1 zig-5 jnk-1 lec-3 nep-21 slo-1 F32B5.7 F19C6.3 F28E10.1 K02A6.3 nssp-70 camt-1 unc-80 ZK265.7 eat-4 dgk-1 gbb-2 clip-1 pll-1
gpa-7 unc-73 unc-10 lgc-56 egl-10 pdf-1 glb-24 hif-1 F54E4.3 gbb-1 twk-2 F54G2.1 ceh-18 gpa-3 ckr-2 trp-2 twk-17 pghm-1 trk-1 sol-1 bam-2 nca-2 egl-8 tag-180 unc-104
VM106R.1 nhr-88 rgs-6 nlp-8 pef-1 mgl-3 cdka-1 aex-3 mpz-1 ccb-1 jip-1 unc-79 syd-1 cah-6 nep-26 sem-4 clh-2 nlp-13 cest-19 K05F1.6 T28D6.5 marc-5 rab-3 ptp-3 daf-5
pde-4 fmil-1 egl-19 ncx-4 frm-8 hlh-30 unc-103 snt-3 pdfr-1 H01G02.3 dgk-5 olrn-1 rpy-1 dop-5 npr-3 inx-1 nrsn-1 unc-2 hda-4 bug-1 unc-13 kin-1 nfki-1 gar-2 ilcr-1
dmsr-1 mfsd-6 sbt-1 cpna-5 nlp-14 unc-1 tax-6 saeg-1 F58H1.7 glb-25 arrd-17 F21D12.3 seb-3 cmk-1 tom-1 kcc-2 dop-1 cal-4 lin-14 cha-1 T13H5.1 T07F12.4 unc-14 jph-1 unc-43
unc-9 ckk-1 unc-49 atln-2 lite-1 rbf-1 shl-1 dop-2 kcnl-2 dyn-1 rga-6 tyra-3 snt-4 shk-1 nhr-40 pde-1 exp-2 kin-2 prhg-1 egl-21 gfrl-1 kcnl-1 gpcp-1 sipa-1 cab-1
ZC581.9 R13H4.5 lev-10 unc-36 nhr-1 unc-64 nrx-1 aexr-3 C26D10.6 nep-11 unc-58 egl-2 srsy-2 dlk-1 ida-1 H10E21.5 npr-2 DH11.5 abts-3 slo-2 glc-3 xbx-5 kvs-3 F20D6.8 mgl-2
